Organism: Homo sapiens
Source: Probes & Drugs

Targets (5):
- ALDH1A1 (aldehyde dehydrogenase 1 family member A1): biochemical pActivity 5.0
- CHRM1 (cholinergic receptor muscarinic 1): biochemical pActivity 7.45
- HPGD (15-hydroxyprostaglandin dehydrogenase): biochemical pActivity 4.9
- HSD17B10 (hydroxysteroid 17-beta dehydrogenase 10): biochemical pActivity 4.7
- KDM4E (lysine demethylase 4E): biochemical pActivity 4.9

Compound: PD132497
